regulation of CD4-positive, CD25-positive, alpha-beta regulatory T cell differentiation
Gallus gallus, Gene Ontology annotations

Any process that modulates the frequency, rate or extent of differentiation of CD4-positive, CD25-positive, alpha-beta regulatory T cells.

Identifier: GO:0032829
Synonyms: regulation of CD4-positive, CD25-positive, alpha-beta regulatory T lymphocyte differentiation; regulation of CD4-positive, CD25-positive, alpha-beta regulatory T-cell differentiation; regulation of CD4-positive, CD25-positive, alpha-beta regulatory T-lymphocyte differentiation
Parent terms: is a regulation of CD4-positive, alpha-beta T cell differentiation; is a regulation of regulatory T cell differentiation
Regulates: regulates CD4-positive, CD25-positive, alpha-beta regulatory T cell differentiation
Aspect: biological process
Evidence codes: IEA electronic annotation

Genes annotated directly (1):
- KCNK18 (potassium two pore domain channel subfamily K member 18): involved in, IEA
